Gland Development (GO:0048732)
Homo sapiens, Enrichr library GO Biological Process 2026

Set type: genes annotated to a Gene Ontology biological process
Resource: http://www.geneontology.org/

Genes (81):
- ALOX15B (arachidonate 15-lipoxygenase type B)
- ARHGAP35 (Rho GTPase activating protein 35)
- ARID5B (AT-rich interaction domain 5B)
- CAV1 (caveolin 1)
- CDK5RAP3 (CDK5 regulatory subunit associated protein 3)
- CEBPA (CCAAT enhancer binding protein alpha)
- CEBPG (CCAAT enhancer binding protein gamma)
- CITED2 (Cbp/p300 interacting transactivator with ED-rich tail 2)
- COBL (cordon-bleu WH2 repeat protein)
- CRIPTO (cripto, EGF-CFC family member)
- DKK3 (dickkopf Wnt signaling pathway inhibitor 3)
- EPHB3 (EPH receptor B3)
- EZR (ezrin)
- FADD (Fas associated via death domain)
- FGF10 (fibroblast growth factor 10)
- FGFR2 (fibroblast growth factor receptor 2)
- FOXE1 (forkhead box E1)
- FOXI3 (forkhead box I3)
- GCM2 (GCM transcription factor 2)
- GFER (growth factor, augmenter of liver regeneration)
- GLI2 (GLI family zinc finger 2)
- HAND2 (heart and neural crest derivatives expressed 2)
- HES1 (hes family bHLH transcription factor 1)
- HESX1 (HESX homeobox 1)
- HOXD3 (homeobox D3)
- IGSF3 (immunoglobulin superfamily member 3)
- LSR (lipolysis stimulated lipoprotein receptor)
- MDK (midkine)
- MET (MET proto-oncogene, receptor tyrosine kinase)
- MSN (moesin)
- NF1 (neurofibromin 1)
- NHERF1 (NHERF family PDZ scaffold protein 1)
- NKX2-1 (NK2 homeobox 1)
- NKX2-5 (NK2 homeobox 5)
- NKX2-8 (NK2 homeobox 8)
- NKX3-1 (NK3 homeobox 1)
- NOTCH4 (notch receptor 4)
- NR0B1 (nuclear receptor subfamily 0 group B member 1)
- NR5A2 (nuclear receptor subfamily 5 group A member 2)
- NRG1 (neuregulin 1)
- PAX8 (paired box 8)
- PCSK9 (proprotein convertase subtilisin/kexin type 9)
- PHF2 (PHD finger protein 2)
- PKD2 (polycystin 2, transient receptor potential cation channel)
- PRKCSH (PRKCSH beta subunit of glucosidase II)
- PRL (prolactin)
- PROX1 (prospero homeobox 1)
- PTF1A (pancreas associated transcription factor 1a)
- RIPK3 (receptor interacting serine/threonine kinase 3)
- SALL1 (spalt like transcription factor 1)
- SHH (sonic hedgehog signaling molecule)
- SIX1 (SIX homeobox 1)
- SIX3 (SIX homeobox 3)
- SOD1 (superoxide dismutase 1)
- SOX2 (SRY-box transcription factor 2)
- SOX3 (SRY-box transcription factor 3)
- SOX9 (SRY-box transcription factor 9)
- SRP54 (signal recognition particle 54)
- STRA6 (signaling receptor and transporter of retinol STRA6)
- TBX1 (T-box transcription factor 1)
- TBX3 (T-box transcription factor 3)
- TCF21 (transcription factor 21)
- TG (thyroglobulin)
- TGFB3 (transforming growth factor beta 3)
- TGFBR1 (transforming growth factor beta receptor 1)
- TGFBR3 (transforming growth factor beta receptor 3)
- UGT1A1 (UDP glucuronosyltransferase family 1 member A1)
- UGT1A10 (UDP glucuronosyltransferase family 1 member A10)
- UGT1A3 (UDP glucuronosyltransferase family 1 member A3)
- UGT1A4 (UDP glucuronosyltransferase family 1 member A4)
- UGT1A5 (UDP glucuronosyltransferase family 1 member A5)
- UGT1A6 (UDP glucuronosyltransferase family 1 member A6)
- UGT1A7 (UDP glucuronosyltransferase family 1 member A7)
- UGT1A8 (UDP glucuronosyltransferase family 1 member A8)
- UGT1A9 (UDP glucuronosyltransferase family 1 member A9)
- WNT10A (Wnt family member 10A)
- WNT11 (Wnt family member 11)
- WNT4 (Wnt family member 4)
- WT1 (WT1 transcription factor)
- XBP1 (X-box binding protein 1)
- ZBTB1 (zinc finger and BTB domain containing 1)
